Organism: Mus musculus (genes given as human orthologs)
Source: Harmonizome dataset MPO Gene-Phenotype Associations
Set type: phenotype
Association: gene-phenotype associations from phenotyping studies of knockout mice
Measurement: association by various assays depending on phenotype

Genes (9):
- CCL3L3 (C-C motif chemokine ligand 3 like 3)
- CCR1 (C-C motif chemokine receptor 1)
- IL10 (interleukin 10)
- IL10RA (interleukin 10 receptor subunit alpha)
- IL2RG (interleukin 2 receptor subunit gamma)
- NFKB1 (nuclear factor kappa B subunit 1)
- PRKDC (protein kinase, DNA-activated, catalytic subunit)
- RC3H1 (ring finger and CCCH-type domains 1)
- TGFB1 (transforming growth factor beta 1)

Gene list: cecum inflammation
local accumulation of fluid, plasma proteins, and leukocytes in the cecum (Mammalian Phenotype Ontology, MP_0009481)
Link: http://www.informatics.jax.org/searches/Phat.cgi?id=MP:0009481
